ARG2
Homo sapiens, miEAA, NPInter mature

microRNAs (24):
- hsa-miR-1252-5p
- hsa-miR-1257
- hsa-miR-1279
- hsa-miR-1321
- hsa-miR-137-3p
- hsa-miR-155-3p
- hsa-miR-181a-3p
- hsa-miR-18b-3p
- hsa-miR-30b-3p
- hsa-miR-3120-3p
- hsa-miR-3162-5p
- hsa-miR-3171
- hsa-miR-330-3p
- hsa-miR-4265
- hsa-miR-4296
- hsa-miR-4322
- hsa-miR-448
- hsa-miR-497-3p
- hsa-miR-548d-3p
- hsa-miR-548m
- hsa-miR-548v
- hsa-miR-570-3p
- hsa-miR-624-3p
- hsa-miR-765
